Organism: Homo sapiens
Source: Enrichr library GTEx Tissues V8 2023
Set type: genes expressed above or below average in a tissue or tissue sample
Resource: https://gtexportal.org/home/

Up-regulated or higher (100):
- A2ML1 (alpha-2-macroglobulin like 1)
- ADH7 (alcohol dehydrogenase 7 (class IV), mu or sigma polypeptide)
- ALDH3A1 (aldehyde dehydrogenase 3 family member A1)
- ANXA1 (annexin A1)
- AQP3 (aquaporin 3 (Gill blood group))
- CAPN14 (calpain 14)
- CIMAP2 (ciliary microtubule associated protein 2)
- CLCA2 (chloride channel accessory 2)
- CNFN (cornifelin)
- CRABP2 (cellular retinoic acid binding protein 2)
- CRNN (cornulin)
- CSTA (cystatin A)
- CSTB (cystatin B)
- CYSRT1 (cysteine rich tail 1)
- DSC2 (desmocollin 2)
- DSG3 (desmoglein 3)
- DYNAP (dynactin associated protein)
- ECM1 (extracellular matrix protein 1)
- EHF (ETS homologous factor)
- EMP1 (epithelial membrane protein 1)
- EPGN (epithelial mitogen)
- EPHA1 (EPH receptor A1)
- EPHA2 (EPH receptor A2)
- ERO1A (endoplasmic reticulum oxidoreductase 1 alpha)
- ESPL1 (extra spindle pole bodies like 1, separase)
- FABP5 (fatty acid binding protein 5)
- FGFBP1 (fibroblast growth factor binding protein 1)
- FUT6 (fucosyltransferase 6)
- GBP6 (guanylate binding protein family member 6)
- GJB2 (gap junction protein beta 2)
- GPR78 (G protein-coupled receptor 78)
- GRHL3 (grainyhead like transcription factor 3)
- GSTP1 (glutathione S-transferase pi 1)
- IL1RN (interleukin 1 receptor antagonist)
- IL36A (interleukin 36 alpha)
- KLK10 (kallikrein related peptidase 10)
- KLK13 (kallikrein related peptidase 13)
- KRT13 (keratin 13)
- KRT15 (keratin 15)
- KRT4 (keratin 4)
- KRT6A (keratin 6A)
- KRT78 (keratin 78)
- LY6D (lymphocyte antigen 6 family member D)
- LYPD2 (LY6/PLAUR domain containing 2)
- MALL (mal, T cell differentiation protein like)
- MPZL2 (myelin protein zero like 2)
- MUC21 (mucin 21, cell surface associated)
- NMU (neuromedin U)
- OTOP3 (otopetrin 3)
- PADI1 (peptidyl arginine deiminase 1)
- PAX9 (paired box 9)
- PITX1 (paired like homeodomain 1)
- PPL (periplakin)
- PRSS22 (serine protease 22)
- PRSS27 (serine protease 27)
- RAB10 (RAB10, member RAS oncogene family)
- RAB25 (RAB25, member RAS oncogene family)
- RABGGTA (Rab geranylgeranyltransferase subunit alpha)
- RAET1E (retinoic acid early transcript 1E)
- RAET1G (retinoic acid early transcript 1G)
- RAET1L (retinoic acid early transcript 1L)
- RHCG (Rh family C glycoprotein)
- RIPK4 (receptor interacting serine/threonine kinase 4)
- RNF223 (ring finger protein 223)
- S100A14 (S100 calcium binding protein A14)
- S100A16 (S100 calcium binding protein A16)
- S100A2 (S100 calcium binding protein A2)
- S100A8 (S100 calcium binding protein A8)
- SACK1A (scaffolding CK1 anchoring protein A)
- SAMD9 (sterile alpha motif domain containing 9)
- SERPINB13 (serpin family B member 13)
- SERPINB2 (serpin family B member 2)
- SFN (stratifin)
- SIM2 (SIM bHLH transcription factor 2)
- SPINK5 (serine peptidase inhibitor Kazal type 5)
- SPRR1A (small proline rich protein 1A)
- SPRR2A (small proline rich protein 2A)
- SPRR2D (small proline rich protein 2D)
- SPRR3 (small proline rich protein 3)
- TACSTD2 (tumor associated calcium signal transducer 2)
- TGM1 (transglutaminase 1)
- TGM3 (transglutaminase 3)
- TMEM184A (transmembrane protein 184A)
- TMEM40 (transmembrane protein 40)
- TMPRSS11A (transmembrane serine protease 11A)
- TMPRSS11B (transmembrane serine protease 11B)
- TMPRSS11D (transmembrane serine protease 11D)
- TMPRSS11E (transmembrane serine protease 11E)
- TMPRSS11F (transmembrane serine protease 11F)
- TMPRSS4 (transmembrane serine protease 4)
- TRIM16 (tripartite motif containing 16)
- TTC22 (tetratricopeptide repeat domain 22)
- TTC9 (tetratricopeptide repeat domain 9)
- TXN (thioredoxin)
- TXNDC17 (thioredoxin domain containing 17)
- UGT1A7 (UDP glucuronosyltransferase family 1 member A7)
- USH1G (USH1 protein network component sans)
- VSIG10L (V-set and immunoglobulin domain containing 10 like)
- ZDHHC13 (zDHHC palmitoyltransferase 13)
- ZNF185 (zinc finger protein 185 with LIM domain)

Set: Esophagus - Mucosa Female 40-49
